# ALBUTEROL SULFATE

Organism: Homo sapiens
Source: Harmonizome dataset DGIdb Drug Targets 2026
Set type: drug
Association: protein-drug associations by data aggregation and curation
Measurement: association by data aggregation

Genes (13):
COL22A1 CLOCK PAPPA2 SLC24A4 IGF2R COL2A1 ADCY9 PRKG1 NCOA3 ADRB2 VEGFA THRB GLP1R

Link: https://dgidb.org/results?searchType=drug&searchTerms=ALBUTEROL SULFATE
